holoprosencephaly 9
Homo sapiens, Rat Genome Database disease ontology annotations

A holoprosencephaly that has material basis in heterozygous mutation in the GLI2 gene on chromosome 2q14.

Identifier: DOID:0110873
Synonyms: HOLOPROSENCEPHALY WITH MICROPHTHALMIA AND FIRST BRANCHIAL ARCH ANOMALIES; HPE9; Pituitary Anomalies with Holoprosencephaly-Like Features
Parent terms: is a autosomal dominant disease; is a polydactyly; is a holoprosencephaly; is a hypopituitarism
Evidence codes: EXP inferred from experiment; IAGP association of genotype and phenotype

Genes annotated directly (5):
- CEP290 (centrosomal protein 290): IAGP from ClinVar PMID:16199547
- GLI2 (GLI family zinc finger 2): EXP from CTD; IAGP from ClinVar; IAGP from OMIM; 16 more
- LAMA1 (laminin subunit alpha 1): IAGP from ClinVar; IAGP from ClinVar PMID:25105227
- PKD2 (polycystin 2, transient receptor potential cation channel): IAGP from ClinVar
- POMT2 (protein O-mannosyltransferase 2): IAGP from ClinVar PMID:17576681
